ZNF177 (zinc finger protein 177)
Homo sapiens, ChEA3 tissue library, colon

Content: genes co-expressed with the factor in samples of this tissue

Co-expressed genes (300):
RP11-724O16.1, RP11-392A14.9, RP11-530N7.2, AC129492.1, RP11-47G11.2, RP11-477G18.2, PCGF7P, MRPS21P1, MTCO1P55, UBE2MP1, RP11-65E22.2, RP11-126O22.10, RCC2P4, PHB1P15, AL590762.11, CTD-2265D6.2, XXBAC-B562F10.12, MTND2P33, SPDYA, PRPF39, SLC2A3P2, RP11-490H24.5, KB-67B5.12, RP11-710M11.1, RP11-797H7.1,
RP11-154D3.1, NPR2, PDGFRL, PCDHAC2, RP11-885L14.1, WI2-89927D4.1, LIPI, HNRNPA1P4, PAIP1P1, AMYP1, RP4-657E11.10, RP1-37M3.8, AC007229.3, TMEM121, GABRR2, RP11-346M5.1, RPSAP16, PMS2P5, RP11-686D22.7, RPL13, RP11-321N4.5, SUDS3P1, RP4-575N6.2, SHLD2P3, C22orf23,
XXBAC-B562F10.11, MCHR1, RP11-1217F2.1, BTC, NPIPP1, SVIL2P, FGF8, TMEM179, SUMO2P1, PLCL1, AC073052.1, KRT18P25, TRPC1, RP11-206F17.2, AKR1B10P2, KCNK12, ENSAP2, PCDHB9, RBM24, HLA-U, HSPD1P2, SHC3, XXBAC-BPG32J3.22, IPO7P2, HNRNPA3P7,
RP11-680G24.4, SPATA6, TSKS, NIPAL4, LRRC10B, RP11-305B6.1, ZNF79, RP3-486I3.4, RGPD8, RBMS1P1, TMEM132C, FAM131C, COL21A1, KRT8P26, RAET1K, EMC3-AS1, ZNF569, LRRC3, ACSM6, ATL2, BTBD8, AC010646.3, SMTNL2, RP11-536C10.12, EXTL1,
HNRNPA1P43, RP5-972B16.2, RP11-188C12.2, RP11-411B6.6, LRRFIP1P1, CARNS1, CALCB, SNX19P2, RP11-111F16.2, PRG4, RP11-419L20.2, CDK5R2, DZIP1L, RP11-565P22.6, RPL12P28, H3C9P, OSBPL9P1, TMEM150C, SOCS5, RBM44, SRGAP2D, PCDHGB3, ZDHHC17, LZTS2, U40455.1,
FEM1B, CTAGE9, GOLGA6L17P, DUSP8P5, NUMBL, COMP, OTUD6A, WHR1, RP11-463D19.2, ZNF398, RP11-181C21.4, CLTCL1, ZHX3, DCAF13P3, LRFN3, DGKG, SYS1-DBNDD2, AP000295.9, FAM8A5P, HSPD1P18, EIF4EBP2P2, CMA1, PPP1R27, ARHGAP42P3, CCDC116,
RP11-356I18.1, OMD, NUDT10, CH507-396I9.7, TMEM170B, RP11-655M14.4, RNF2, GS1-124K5.9, AJAP1, KCNIP3, RAB9B, USP44, AC074367.1, OR52I2, CACHD1, LYSMD1, RP11-5A19.5, PABPC5, AC079355.1, RARRES2P11, TM2D1, RP11-535M15.2, BCLAF3, ZNF236, PPP1R26P4,
TXNDC16, SPDYE12, RP4-635A23.4, TRO, DCLK1, MAP2K4, RP11-474L11.5, FHOD3, C19orf44, TRIM23, NCAM2, PRELID1P4, RP11-80I15.1, LSMEM2, ZNF101P2, SLC22A20P, WASHC2EP, UBE4B, SEMA3A, AGTR1, STX2, TUBD1, PEAK3, ADGRA3, RP11-288K12.1,
CCDC126, VEZF1, YWHAZP3, CTD-2666L21.3, MTND4LP30, HSPE1-MOB4, TRIM46, NUTM2E, FIBIN, WASH4P, MICU3, EVC2, TMOD1, FXNP2, ZDBF2, TBCE, RP11-12J10.3, TAF3, TMEM200B, AL356053.1, PMS2CL, BICD2, ZFTA, MYOM1, TIMP4,
ZNF418, TXNRD3, WFIKKN2, VMAC, NCKAP5L, RBMX, MTMR7, GLTPD2, AC091633.2, AL365181.1, EFL1P1, OLA1P2, STIMATE, YY1AP1, AQP7P2, FBXW11, RP11-1212A22.1, DNAJC6, BTRC, TULP3, AC010886.2, CAMSAP2, AQP7P3, RP11-763B22.11, RPL23A,
RHBDF1P1, WDCP, KIAA1755, CHIC1, CDH12P2, FAM234B, JMJD6, PHF13, NEMF, NT5C3B, ANKRD13B, FZD4, RAB11FIP1P1, RPL17, AMER1, SYNE3, GTF2IP1, GSTM5P1, ZNF699, DHX40, MAGED4, MTND1P10, MOAP1, TSNARE1, RP11-296O14.1,
SV2A, TNRC6C, PCDHB10, NOP56, GPR151, POM121L14P, GNL3LP1, ZNF354C, TTC9B, MTURN, FOXJ2, CLGN, CTRL, GNPDA2, PIP4K2B, PMS2P3, TOP2B, PJVK, HSPA8P18, RAB38, H3P16, SMC3, CHST7, PDE10A, ANGPTL1
